Gene set: Muscle-mature Nk T Cell
Species: Homo sapiens
Database: Enrichr library Tabula Sapiens
Set type: marker genes of a cell type
Resource: https://tabula-sapiens-portal.ds.czbiohub.org/

Genes (100):
- ACTG1 (actin gamma 1)
- ANXA1 (annexin A1)
- B2M (beta-2-microglobulin)
- BTG1 (BTG anti-proliferation factor 1)
- CALM1 (calmodulin 1)
- CCL4 (C-C motif chemokine ligand 4)
- CCL5 (C-C motif chemokine ligand 5)
- CREM (cAMP responsive element modulator)
- CXCR4 (C-X-C motif chemokine receptor 4)
- CYBA (cytochrome b-245 alpha chain)
- EEF1A1 (eukaryotic translation elongation factor 1 alpha 1)
- EIF1 (eukaryotic translation initiation factor 1)
- FAU (FAU ubiquitin like and ribosomal protein S30 fusion)
- FTH1 (ferritin heavy chain 1)
- FTL (ferritin light chain)
- GNLY (granulysin)
- GZMB (granzyme B)
- H3-3B (H3.3 histone B)
- HCST (hematopoietic cell signal transducer)
- HLA-A (major histocompatibility complex, class I, A)
- HLA-B (major histocompatibility complex, class I, B)
- HLA-C (major histocompatibility complex, class I, C)
- HLA-E (major histocompatibility complex, class I, E)
- HSP90AA1 (heat shock protein 90 alpha family class A member 1)
- HSP90AB1 (heat shock protein 90 alpha family class B member 1)
- HSPA1A (heat shock protein family A (Hsp70) member 1A)
- HSPA8 (heat shock protein family A (Hsp70) member 8)
- IL32 (interleukin 32)
- JUND (JunD proto-oncogene, AP-1 transcription factor subunit)
- MT-ATP6 (mitochondrially encoded ATP synthase 6)
- MT-CO1 (mitochondrially encoded cytochrome c oxidase I)
- MT-CO2 (mitochondrially encoded cytochrome c oxidase II)
- MT-CO3 (mitochondrially encoded cytochrome c oxidase III)
- MT-CYB (mitochondrially encoded cytochrome b)
- MT-ND1 (mitochondrially encoded NADH dehydrogenase 1)
- MT-ND2 (mitochondrially encoded NADH dehydrogenase 2)
- MT-ND3 (mitochondrially encoded NADH dehydrogenase 3)
- MT-ND4 (mitochondrially encoded NADH dehydrogenase 4)
- NKG7 (natural killer cell granule protein 7)
- PTMA (prothymosin alpha)
- RPL11 (ribosomal protein L11)
- RPL12 (ribosomal protein L12)
- RPL13A (ribosomal protein L13a)
- RPL14 (ribosomal protein L14)
- RPL15 (ribosomal protein L15)
- RPL18 (ribosomal protein L18)
- RPL18A (ribosomal protein L18a)
- RPL19 (ribosomal protein L19)
- RPL21 (ribosomal protein L21)
- RPL23A (ribosomal protein L23a)
- RPL26 (ribosomal protein L26)
- RPL28 (ribosomal protein L28)
- RPL29 (ribosomal protein L29)
- RPL3 (ribosomal protein L3)
- RPL30 (ribosomal protein L30)
- RPL32 (ribosomal protein L32)
- RPL34 (ribosomal protein L34)
- RPL35 (ribosomal protein L35)
- RPL35A (ribosomal protein L35a)
- RPL36 (ribosomal protein L36)
- RPL37 (ribosomal protein L37)
- RPL37A (ribosomal protein L37a)
- RPL38 (ribosomal protein L38)
- RPL39 (ribosomal protein L39)
- RPL41 (ribosomal protein L41)
- RPL5 (ribosomal protein L5)
- RPL6 (ribosomal protein L6)
- RPL7A (ribosomal protein L7a)
- RPL8 (ribosomal protein L8)
- RPL9 (ribosomal protein L9)
- RPLP1 (ribosomal protein lateral stalk subunit P1)
- RPLP2 (ribosomal protein lateral stalk subunit P2)
- RPS13 (ribosomal protein S13)
- RPS14 (ribosomal protein S14)
- RPS15 (ribosomal protein S15)
- RPS15A (ribosomal protein S15a)
- RPS16 (ribosomal protein S16)
- RPS18 (ribosomal protein S18)
- RPS19 (ribosomal protein S19)
- RPS2 (ribosomal protein S2)
- RPS21 (ribosomal protein S21)
- RPS23 (ribosomal protein S23)
- RPS24 (ribosomal protein S24)
- RPS25 (ribosomal protein S25)
- RPS27 (ribosomal protein S27)
- RPS27A (ribosomal protein S27a)
- RPS28 (ribosomal protein S28)
- RPS29 (ribosomal protein S29)
- RPS3 (ribosomal protein S3)
- RPS3A (ribosomal protein S3A)
- RPS4X (ribosomal protein S4 X-linked)
- RPS6 (ribosomal protein S6)
- RPS7 (ribosomal protein S7)
- RPS8 (ribosomal protein S8)
- RPS9 (ribosomal protein S9)
- S100A4 (S100 calcium binding protein A4)
- SRGN (serglycin)
- TMSB10 (thymosin beta 10)
- TMSB4X (thymosin beta 4 X-linked)
- TPT1 (tumor protein, translationally-controlled 1)
